Gene list: mir665
Organism: Homo sapiens
Source: Harmonizome dataset GeneRIF Biological Term Annotations
Set type: biological term
Association: gene-biological term associations from literature-supported statements describing functions of genes
Measurement: association by literature curation
microRNA 665. microRNAs (miRNAs) are short (20-24 nt) non-coding RNAs that are involved in post-transcriptional regulation of gene expression in multicellular organisms by affecting both the stability and translation of mRNAs. miRNAs are transcribed by RNA polymerase II as part of capped and polyadenylated primary transcripts (pri-miRNAs) that can be either protein-coding or non-coding. The primary transcript is cleaved by the Drosha ribonuclease III enzyme to produce an approximately 70-nt stem-loop precursor miRNA (pre-miRNA), which is further cleaved by the cytoplasmic Dicer ribonuclease to generate the mature miRNA and antisense miRNA star (miRNA*) products. The mature miRNA is incorporated into a RNA-induced silencing complex (RISC), which recognizes target mRNAs through imperfect base pairing with the miRNA and most commonly results in translational inhibition or destabilization of the target mRNA. The RefSeq represents the predicted microRNA stem-loop. [provided by RefSeq, Sep 2009] (NCBI Entrez Gene Database, 100126315)

Genes (4):
- CNR1 (cannabinoid receptor 1)
- MIR665 (microRNA 665)
- MIR494 (microRNA 494)
- CNR2 (cannabinoid receptor 2)
